Organism: Homo sapiens
Source: DSigDB
Evidence: PubChem bioassay activity

Targets (1):
- HTR4 (5-hydroxytryptamine receptor 4)

Compound: Prucalopride
